Set: glomerular filtration
Species: Homo sapiens
Database: Harmonizome dataset GO Biological Process Annotations 2015
Description: The process in which plasma is filtered through the glomerular membrane which consists of capillary endothelial cells, the basement membrane, and epithelial cells. The glomerular filtrate is the same as plasma except it has no significant amount of protein. (Gene Ontology, GO_0003094)
Link: http://amigo.geneontology.org/amigo/term/GO:0003094
Set type: biological process

Genes (9):
AQP1 SULF1 XPNPEP3 MCAM CD34 SULF2 MYO1E EDNRA JCHAIN
